Organism: Homo sapiens
Source: Gene Ontology annotations
Aspect: molecular function
Evidence codes: IDA direct assay; IEA electronic annotation

Genes annotated directly (1):
- GRB2 (growth factor receptor bound protein 2): enables, IDA PMID:8386805; IEA

GO term: guanyl-nucleotide exchange factor adaptor activity
The binding activity of a molecule that brings together a guanyl-nucleotide exchange factor and one or more other proteins, permitting them to function in a coordinated way.
Identifier: GO:0005091
Parent terms: is a protein-macromolecule adaptor activity; is a GTPase regulator activity
